# RP11-33A14.1

Organism: Homo sapiens
Source: miEAA, NPInter mature

microRNAs (6):
- hsa-miR-378b
- hsa-miR-4676-3p
- hsa-miR-452-3p
- hsa-miR-892c-3p
- hsa-miR-378c
- hsa-miR-378h
